Organism: Homo sapiens
Source: Harmonizome dataset COSMIC Cell Line Gene Mutation Profiles
Set type: cell line
Association: gene-cell line associations by mutation of gene in cell line
Measurement: gene mutation by data aggregation

Genes (503):
ABCA8, ABCC12, ABCC4, ABCC9, ABCD4, ABI3, ABI3BP, ACBD7, ACOT12, ACSL6, ACTR2, ACTR3, ADAMTS10, ADAMTS5, ADGB, ADGRA3, ADGRV1, ADRA1B, AGAP3, AGFG2, AHNAK2, AKAP8, ALAS2, AMY2B, ANKLE1,
ANKRD49, AP1G2, APLF, ARAP3, ARHGAP17, ARHGAP5, ARHGEF11, ARSH, ASAP2, ASAP3, ASTE1, ASTN2, ATG13, ATP10D, ATP11C, ATP1A4, ATP4A, BAIAP2L2, BEND2, BEST3, BIRC6, BIVM, BRD10, BRINP3, BRPF1,
BTBD8, C2CD5, CACNA1A, CASP1, CASTOR3P, CC2D1A, CCAR2, CCDC157, CCDC18, CCDC61, CCDC62, CCDC78, CCDC88B, CCKBR, CD163L1, CD164, CDC25B, CDKL4, CELF2, CELF5, CENPE, CENPF, CEP250, CEP290, CFAP92,
CHCHD4, CHD1L, CHD6, CHRNB2, CKMT1B, CLASP2, CLCN2, CLCNKA, CLEC4F, CLSTN1, CNTN3, CNTN4, CNTN5, COL11A1, COL1A2, COL4A4, COL4A6, COL5A3, COPB2, CORO1C, CORT, CRB1, CRIP2, CRTAP, CT62,
CTNNBL1, CTNND2, CUBN, CXCR6, CYP11A1, CYP2C9, CYP4Z1, CYTH2, DDX11, DDX53, DENND1B, DES, DGKH, DHRS2, DHX34, DIP2A, DIP2C, DISP1, DISP3, DMRT3, DNAH1, DNAH11, DNAI1, DNAJC18, DOCK1,
DOCK11, DPP6, DSC1, DSP, DST, DYNC1LI1, DYNC2LI1, E2F8, EFNA4, ELP2, ENAM, ENTPD3, ENTR1, EPB41L4A, EPHA10, EPHA4, EPS8L2, EXOC5, F2, F8, FABP2, FAM133B, FAM47A, FAM47C, FAM90A20,
FAT4, FBLIM1, FBLN5, FBXL7, FBXO4, FBXW11, FGF7, FLG, FMN1, FOXE1, FRMD7, FURIN, FUT5, GAB3, GAD2, GAGE2B, GAREM1, GFRA2, GGT2P, GLE1, GMPR, GNE, GON4L, GORASP1, GPR45,
GPR61, GPS1, GRAP2, GRID1, GRIP1, GTF2IRD2, GUCY1B1, GYPB, H2AC25, H2BC9, HCN4, HIF1AN, HIPK4, HLA-DMB, HNRNPCL1, HSPG2, HTR7, IDO1, IGSF10, IL20RA, INKA2, INTS6L, IQSEC2, IRF2BP1, ITGAD,
ITGB3BP, ITSN1, KCNA4, KCNB1, KCNC1, KCNH1, KCNH7, KCNJ15, KCNK17, KCNK9, KDELR3, KIAA1755, KIAA1958, KIF17, KIR3DL3, KIRREL2, KLF7, KLHDC1, KLHL14, KLK8, KPNA3, KRT1, KRT28, KRTAP10-5, KRTAP4-7,
KRTAP4-9, LCE5A, LILRB3, LIPJ, LRFN1, LRP1B, LRRC1, LRRCC1, LY6G6E, MACC1, MAGEA1, MAGEB1, MAGEC1, MAMDC4, MAP3K1, MAP3K4, MASP2, MAST2, MASTL, MB21D2, MDC1, MED12, MED12L, MGAM, MMUT,
MRGPRX4, MRI1, MROH2B, MRPL45, MSH6, MSS51, MT1E, MTRF1L, MUC12, MUC16, MUC17, MUC20, MUC4, MUC6, MYADM, MYBPC2, MYBPC3, MYH6, MYO15A, NAA16, NAP1L2, NARS1, NASP, NAV3, NBPF6,
NCAPD3, NDUFAF1, NETO1, NF1, NLRP1, NLRP3, NRAP, NRXN3, NSMCE4A, NSMF, NT5E, NUCB1, NUDCD3, NUDT19, NUP107, ODAD1, ODF2, OGN, OOEP, OR10A3, OR10H4, OR13F1, OR2AG1, OR2L8, OR4D5,
OR4D9, OR51Q1, OR52B6, OR52H1, OR5AC2, OR7A17, OSBPL10, OSBPL3, OSMR, OTULIN, PAAF1, PABPC1, PAGE5, PAPOLA, PARP14, PCBP4, PCDH11X, PCDH12, PCOLCE, PDE1A, PDE4DIP, PDGFRB, PDGFRL, PDXDC1, PEG3,
PF4, PHKG2, PHTF2, PI4KA, PIEZO2, PKD1, PKDREJ, PLCE1, PLEKHS1, PLPP3, PLS1, PLXNA3, POC5, POLE, POR, POU5F1B, PPP1R37, PPP1R8, PRAMEF11, PRB3, PRDM15, PREB, PRKACB, PROZ, PRUNE2,
PSMB11, PSMD7, PTPRA, PTPRJ, PTPRZ1, PYHIN1, QARS, RANBP3L, RAPH1, RBM12B, RBM19, RCAN2, REN, RIMS2, RNF213, RNLS, RPRD2, RPTN, RTEL1, RXRG, RYR3, SATB1, SCRIB, SDHAF2, SDK2,
SEC16A, SEC31B, SHE, SIGLEC5, SLC12A2, SLC12A4, SLC15A2, SLC17A6, SLC22A25, SLC39A6, SLC3A1, SLC44A4, SLCO1A2, SLCO1B7, SLITRK4, SMARCE1, SORCS1, SPAG17, SPAST, SPATA24, SPEN, SPIDR, SRMS, STAB2, STRIP1,
STXBP5, SULF1, SYT11, SYT15, SYT3, TAGAP, TARDBP, TAS1R2, TAS1R3, TCEAL5, TECTA, TECTB, TENT5D, TERF1, TEX13A, THOC2, TMEM94, TMOD4, TNR, TNS3, TNXB, TOGARAM2, TOPBP1, TOX, TP53,
TPBG, TPP1, TPSD1, TPTE, TRAM1, TRAPPC9, TRAT1, TRIM21, TRIM31, TRIM37, TRIM74, TRMT1, TRMT13, TRMT2A, TRMT5, TRNT1, TRPM3, TSC2, TTC17, TUBB2A, TUBB8, TXNDC11, UBA1, UBA7, UBE3C,
UBR4, UPK1A, USH2A, USP15, USP32, USP41P, USP43, USP45, UTP23, VCPIP1, VWA3A, WDFY4, WDR25, WDR31, WDR49, WDR72, WDR87, WFDC8, WNT7B, WRAP73, WWC2, YARS2, YEATS2, YJU2B, ZBTB32,
ZC3H10, ZDBF2, ZDHHC19, ZDHHC22, ZEB1, ZIM2, ZKSCAN5, ZNF12, ZNF236, ZNF257, ZNF343, ZNF366, ZNF430, ZNF441, ZNF529, ZNF567, ZNF573, ZNF611, ZNF646, ZNF768, ZNF785, ZNF788P, ZNF827, ZNF836, ZNF85,
ZNF891, ZNHIT6, ZP1

Gene set: MDA-MB-157
disease: carcinoma (mammary gland primary) (Cell Line Ontology, CLO_0007632)
